Gene set: Abnormal Caudal Vertebrae Morphology MP:0002759
Species: Mus musculus
Database: Enrichr library MGI Mammalian Phenotype Level 4 2024
Set type: genes associated with a phenotype
Resource: http://www.informatics.jax.org/

Genes (53):
- Pglyrp3 (peptidoglycan recognition protein 3)
- Eng (endoglin)
- Aff4 (AF4/FMR2 family, member 4)
- Hoxb13 (homeobox B13)
- Parp4 (poly (ADP-ribose) polymerase family, member 4)
- Enpp1 (ectonucleotide pyrophosphatase/phosphodiesterase 1)
- Chrna2 (cholinergic receptor nicotinic alpha 2 subunit)
- Trim61 (tripartite motif-containing 61)
- Dll3 (delta like canonical Notch ligand 3)
- Jag2 (jagged 2)
- Xrcc5 (X-ray repair complementing 5)
- Pkdcc (protein kinase domain containing, cytoplasmic)
- Acp5 (acid phosphatase 5, tartrate resistant)
- Epha2 (Eph receptor A2)
- Map3k4 (mitogen-activated protein kinase kinase kinase 4)
- Dmrt2 (doublesex and mab-3 related transcription factor 2)
- Mllt10 (myeloid/lymphoid or mixed-lineage leukemia; translocated to, 10)
- Col1a2 (collagen, type I, alpha 2)
- Sfrp2 (secreted frizzled-related protein 2)
- Pde5a (phosphodiesterase 5A, cGMP-specific)
- Fgf3 (fibroblast growth factor 3)
- Twsg1 (twisted gastrulation BMP signaling modulator 1)
- Sp8 (trans-acting transcription factor 8)
- KIAA1217
- Paqr5 (progestin and adipoQ receptor family member V)
- Dazap1 (DAZ associated protein 1)
- Gdf11 (growth differentiation factor 11)
- Lox (lysyl oxidase)
- Wnt3a (WNT family member 3A)
- Axin1 (axin 1)
- Phex (phosphate regulating endopeptidase homolog, X-linked)
- Dcaf15 (DDB1 and CUL4 associated factor 15)
- Xaf1 (XIAP associated factor 1)
- Glg1 (golgi apparatus protein 1)
- Cx3cr1 (C-X3-C motif chemokine receptor 1)
- Vstm2a (V-set and transmembrane domain containing 2A)
- Plagl1 (pleiomorphic adenoma gene-like 1)
- Sall3 (spalt like transcription factor 3)
- Porcn (porcupine O-acyltransferase)
- Ror2 (receptor tyrosine kinase-like orphan receptor 2)
- Cacna1c (calcium channel, voltage-dependent, L type, alpha 1C subunit)
- Lrp6 (low density lipoprotein receptor-related protein 6)
- Sox11 (SRY (sex determining region Y)-box 11)
- Npr3 (natriuretic peptide receptor 3)
- Slc29a3 (solute carrier family 29 (nucleoside transporters), member 3)
- Cngb3 (cyclic nucleotide gated channel beta 3)
- Cpap (centrosome assembly and centriole elongation protein)
- Ndc1 (NDC1 transmembrane nucleoporin)
- Cfd (complement factor D)
- Crkl (Crk like proto-oncogene, adaptor protein)
- Pax1 (paired box 1)
- Nog (noggin)
- Ccn3 (cellular communication network factor 3)
